# protein localization to cilium (GO:0061512)

Organism: Drosophila melanogaster
Source: FlyEnrichr library GO Biological Process GeneRIF Predicted zscore
Set type: genes predicted for the term from their co-expression with genes already linked to it

Genes (83):
18w, Acn, AGO1, alpha-Cat, bowl, Btk, Cap-H2, CBP, Cep135, ci, Cirl, CtBP, DCP2, Delta, Dlish, Dll, dlp, drl, ds, ec, EcR, ed, Egfr, emc, en,
Eph, Ephrin, esn, exd, Fas3, fj, fng, fra, ft, fz, fz2, Gli, grh, gukh, hbs, heph, ihog, Inx2, Inx3, jing, Lac, mav, mirr, mth, N,
nkd, nmo, noc, Nrg, Nrx-IV, numb, ogre, PlexA, PlexB, Psi, ptc, pzg, robo2, rols, rump, salm, sdk, Sema2b, Ser, shg, sinu, Sxl, TBPH, tkv, Toll-7,
Tollo, trn, uif, Utx, vari, wg, wls, Wnt5
